# Primitive erythroid cell, Embryo

Organism: Mus musculus
Source: CellMarker 2.0
Tissue: Embryo
Condition: normal

Marker genes (3):
- Gata1 (GATA binding protein 1): single-cell sequencing (PMID 27383781)
- Hbb-bh1 (hemoglobin Z, beta-like embryonic chain): single-cell sequencing (PMID 27383781)
- Klf1 (Kruppel-like transcription factor 1 (erythroid)): single-cell sequencing (PMID 27383781)

Cell Ontology: CL:0002355
Papers: Resolving early mesoderm diversification through single-cell expression profiling. Nature 2016 (PMID 27383781)
